Kidney Tubular Necrosis, Acute
Homo sapiens, Comparative Toxicogenomics Database

Identifier: MESH:D007683

Marker or mechanism genes (3):
- CCT7 (chaperonin containing TCP1 subunit 7): PMID 31825490
- POMC (proopiomelanocortin): PMID 4358912, 6254450
- PPARA (peroxisome proliferator activated receptor alpha): PMID 19834340

Therapeutic target genes (2):
- FABP1 (fatty acid binding protein 1): PMID 18368030
- SOD2 (superoxide dismutase 2): PMID 19917352
